glucocorticoid therapy, response to
Homo sapiens, GenCC gene-disease validity submissions

Identifier: MONDO:0013732

Genes (1):
- GLCCI1 (glucocorticoid induced 1): limited (autosomal dominant, PanelApp Australia)
